Organism: Homo sapiens
Source: Harmonizome dataset CTD Gene-Disease Associations
Set type: disease
Association: gene-disease associations by manual literature curation
Measurement: association by literature curation

Genes (15):
- IL6 (interleukin 6)
- TNF (tumor necrosis factor)
- IL1B (interleukin 1 beta)
- CCL2 (C-C motif chemokine ligand 2)
- NOS2 (nitric oxide synthase 2)
- CASP3 (caspase 3)
- CAT (catalase)
- S100A8 (S100 calcium binding protein A8)
- BCL2 (BCL2 apoptosis regulator)
- SERPINE1 (serpin family E member 1)
- IFNG (interferon gamma)
- MPO (myeloperoxidase)
- IL4 (interleukin 4)
- MMP2 (matrix metallopeptidase 2)
- GATA3 (GATA binding protein 3)

Gene list: Anti-Neutrophil Cytoplasmic Antibody-Associated Vasculitis
Link: http://ctdbase.org/detail.go?type=disease&acc=MESH:D056648
